# serthr

Organism: Homo sapiens
Source: Harmonizome dataset GeneRIF Biological Term Annotations
Set type: biological term
Association: gene-biological term associations from literature-supported statements describing functions of genes
Measurement: association by literature curation

Genes (30):
RXRA STAT5A TPP1 CADM1 RB1 SLBP PRKCA PPP1CA IL2RB TNS1 STAT5B MAPK14 EIF4E PTGER4 TSSK1A JAK3 IL2RA ESR1 PPP1R2 PPP1R14C IL2RG PPP1CB IRF3 TSSK2 CTNNB1
ARRB1 PPP2CA PRKCD NFKB1 INPPL1
